Gene list: HNRNPAB
Species: Homo sapiens
Database: Harmonizome dataset Pathway Commons Protein-Protein Interactions
Description: heterogeneous nuclear ribonucleoprotein A/B. This gene belongs to the subfamily of ubiquitously expressed heterogeneous nuclear ribonucleoproteins (hnRNPs). The hnRNPs are produced by RNA polymerase II and are components of the heterogeneous nuclear RNA (hnRNA) complexes. They are associated with pre-mRNAs in the nucleus and appear to influence pre-mRNA processing and other aspects of mRNA metabolism and transport. While all of the hnRNPs are present in the nucleus, some seem to shuttle between the nucleus and the cytoplasm. The hnRNP proteins have distinct nucleic acid binding properties. The protein encoded by this gene, which binds to one of the components of the multiprotein editosome complex, has two repeats of quasi-RRM (RNA recognition motif) domains that bind to RNAs. Two alternatively spliced transcript variants encoding different isoforms have been described for this gene. [provided by RefSeq, Jul 2008] (NCBI Entrez Gene Database, 3182)
Link: http://www.ncbi.nlm.nih.gov/gene/3182
Set type: interacting protein
Association: protein-protein associations from low-throughput or high-throughput protein-protein interaction data
Measurement: association by data aggregation

Genes (2181):
A1CF, A2M, AAK1, AAMP, AARS1, ABCE1, ABCF1, ABCF3, ABHD10, ABT1, ACACA, ACADM, ACAT1, ACIN1, ACLY, ACO2, ACOT8, ACOT9, ACOX1, ACP1, ACSM3, ACTA2, ACTB, ACTBL2, ACTC1,
ACTG2, ACTL6A, ACTN1, ACTN4, ACTR1A, ACTR2, ACTR3, ADAMTSL4, ADAR, ADD1, ADD3, ADNP, AFDN, AFG2A, AFG2B, AGBL1, AGL, AGO1, AGO2, AGO3, AGRN, AHCY, AHNAK, AHSA1, AIFM1,
AIMP1, AIMP2, AK2, AKAP1, AKAP8, AKAP8L, AKR7A2, ALB, ALDH18A1, ALDH1B1, ALDH2, ALDH3A2, ALDH9A1, ALDOA, ALDOC, ALKBH2, ALKBH5, ALKBH7, ALYREF, AMPD1, ANAPC1, ANK2, ANKFY1, ANKHD1, ANKRD17,
ANKRD30B, ANLN, ANP32A, ANP32B, ANXA1, ANXA2, ANXA4, ANXA5, ANXA7, AP1B1, AP2A1, AP2B1, AP2M1, AP2S1, AP3B1, APBB1IP, APEX1, API5, APOB, APOBEC3B, APOBEC3C, APOE, APRT, APTX, AQR,
ARAP1, ARCN1, ARF1, ARF3, ARF4, ARF5, ARFGEF2, ARG1, ARHGDIA, ARHGEF1, ARHGEF2, ARID1A, ARID3A, ARID3B, ARL2, ARNT, ARPC3, ARRB1, ARSB, ASCC2, ASCC3, ASF1A, ASF1B, ASPH, ASS1,
ATAD3A, ATF2, ATG12, ATG16L1, ATG3, ATG4A, ATG4B, ATG7, ATIC, ATM, ATP1A1, ATP1A2, ATP5F1A, ATP5F1B, ATP5F1C, ATP5F1D, ATP5ME, ATP5MG, ATP5PB, ATP5PD, ATP5PO, ATP6AP1, ATP6V1G2, ATP9A, ATR,
ATRX, ATXN2L, AUH, AURKA, AURKB, AZGP1, AZI2, AZU1, BABAM1, BAG2, BAG4, BANF1, BASP1, BAZ1A, BCAP31, BCAS2, BCKDHA, BCL2L2-PABPN1, BCL7C, BCLAF1, BEND5, BLM, BLOC1S1, BLVRB, BMP2K,
BMS1, BOLA2, BORCS5, BORCS7, BPIFC, BRD8, BRI3BP, BRIX1, BTAF1, BTF3, BUB1, BUB1B, BUB3, BUD23, BUD31, BYSL, BZW1, BZW2, C11orf68, C18orf32, C19orf53, C1QBP, C8orf33, CACYBP, CAD,
CALCOCO2, CALD1, CALM1, CALML5, CALR, CALU, CAMK2D, CAMK2G, CAMKK2, CAMSAP3, CAND1, CANX, CAPG, CAPN1, CAPNS1, CAPRIN1, CAPZA1, CAPZB, CARM1, CAT, CAVIN1, CAVIN3, CBL, CBR3, CBS,
CBX3, CCAR1, CCDC124, CCDC59, CCDC86, CCDC88C, CCNB1, CCNT1, CCT2, CCT3, CCT4, CCT5, CCT6A, CCT7, CCT8, CD2AP, CDC16, CDC23, CDC27, CDC37, CDC42, CDC5L, CDC73, CDH1, CDK1,
CDK12, CDK2AP1, CDK3, CDK4, CDK9, CDKN2AIP, CDSN, CELF1, CELF2, CENPE, CENPV, CFAP410, CFL1, CHCHD1, CHCHD2, CHCHD3, CHD1L, CHD3, CHD4, CHD7, CHD8, CHEK1, CHERP, CHLSN, CHMP2A,
CHMP4B, CHTF18, CHTOP, CIRBP, CIZ1, CKAP4, CKAP5, CKB, CLIC1, CLINT1, CLP1, CLPB, CLPX, CLTA, CLTC, CLTCL1, CLU, CMAS, CMBL, CMSS1, CMYA5, CNBP, CNN3, CNOT1, CNP,
COA5, COA6, COASY, COBLL1, COL17A1, COL8A1, COLGALT1, COPA, COPB1, COPB2, COPG1, COPG2, COPS3, COPS5, COPS6, CORO1C, COXFA4, CPAP, CPNE3, CPS1, CPSF1, CPSF2, CPSF3, CPSF4, CPSF6,
CPSF7, CPT1A, CRCP, CRKL, CRYBG1, CRYZ, CSDE1, CSE1L, CSK, CSNK1A1, CSNK2A1, CSNK2A2, CSNK2B, CSTA, CSTB, CSTF1, CSTF2, CSTF3, CTCF, CTNNA1, CTNND1, CTPS1, CTSA, CTSD, CTSG,
CTSH, CTTN, CUL1, CUL2, CUL3, CUL4A, CUL4B, CUL5, CUL9, CWC27, CWF19L1, CWF19L2, CYCS, CYP2C8, CYP4Z2P, DAP3, DARS1, DARS2, DAZAP1, DBN1, DBR1, DCAF1, DCD, DCTN1, DCTN2,
DCUN1D1, DCXR, DDA1, DDB1, DDB2, DDOST, DDR1, DDRGK1, DDX1, DDX17, DDX18, DDX19A, DDX19B, DDX20, DDX21, DDX23, DDX24, DDX27, DDX28, DDX39A, DDX39B, DDX3X, DDX3Y, DDX41, DDX42,
DDX46, DDX47, DDX5, DDX50, DDX54, DDX55, DDX56, DDX6, DECR1, DECR2, DEDD2, DEK, DENND3, DEPDC7, DGAT2L7P, DHCR24, DHRS2, DHX15, DHX16, DHX30, DHX36, DHX37, DHX38, DHX57, DHX8,
DHX9, DIAPH1, DIAPH3, DIDO1, DIS3, DIS3L2, DKC1, DLAT, DLD, DLST, DMAP1, DNAAF4, DNAH1, DNAH2, DNAJA1, DNAJA2, DNAJB1, DNAJB11, DNAJB5, DNAJB6, DNAJC10, DNAJC13, DNAJC7, DNAJC8, DNAJC9,
DNM1L, DNM2, DNMT1, DOCK1, DOCK2, DOCK7, DOK1, DOK7, DPF2, DPY30, DR1, DRAP1, DRG1, DROSHA, DSC1, DSC2, DSG1, DSG4, DSP, DST, DTYMK, DUS3L, DUT, DYNC1H1, DYNC1I2,
DYNC1LI1, DYNC1LI2, DYNLL1, EBNA1BP2, ECH1, EDC4, EEA1, EED, EEF1A1, EEF1A1P5, EEF1A2, EEF1B2, EEF1D, EEF1E1, EEF1G, EEF2, EEFSEC, EFTUD2, EGFR, EHD1, EHD4, EHHADH, EIF2AK2, EIF2S1, EIF2S2,
EIF2S3, EIF3A, EIF3B, EIF3C, EIF3CL, EIF3D, EIF3E, EIF3F, EIF3G, EIF3H, EIF3I, EIF3K, EIF3L, EIF3M, EIF4A1, EIF4A3, EIF4B, EIF4E, EIF4EBP3, EIF4G1, EIF4G2, EIF4G3, EIF4H, EIF5A, EIF5A2,
EIF5AL1, EIF5B, EIF6, ELAVL1, ELAVL2, ELF1, EMD, EMG1, EML4, ENAH, ENO1, ENO2, ENO3, ENY2, EP400, EPB41, EPB41L1, EPB41L2, EPB41L5, EPDR1, EPN1, EPPK1, EPRS1, EPS15, EPS15L1,
EPS8L2, ERBB3, ERG, ERH, ERI1, ERLIN1, ERO1A, ERP29, ESD, ESF1, ESR1, ESRP2, ESYT1, ESYT2, ETF1, ETV6, EWSR1, EXOC1, EXOC2, EXOC3, EXOC4, EXOC5, EXOC7, EXOSC1, EXOSC10,
EXOSC2, EXOSC3, EXOSC4, EXOSC5, EXOSC6, EXOSC7, EXOSC8, EXOSC9, EZH2, EZR, F7, F8, FAF1, FAM120A, FAM151B, FAM91A1, FANCI, FAR1, FARP1, FARSB, FASN, FASTKD2, FAU, FBL, FCF1,
FEN1, FER, FERMT1, FERMT3, FGFBP1, FHOD1, FIP1L1, FKBP10, FKBP4, FLCN, FLG, FLG2, FLNA, FLNB, FLNC, FLOT1, FMR1, FN1, FNIP1, FNTA, FOXK1, FOXK2, FSCN1, FTO, FTSJ3,
FUBP1, FUBP3, FUS, FXR1, FYCO1, FYTTD1, G3BP1, G3BP2, GABARAP, GABARAPL1, GABARAPL2, GAK, GALK1, GANAB, GAPDH, GAR1, GARS1, GART, GATAD2A, GATAD2B, GCN1, GDF15, GEMIN2, GEMIN4, GEMIN5,
GFAP, GGH, GLA, GLB1, GLO1, GLRX3, GLUD1, GLYR1, GM2A, GMDS, GMPPA, GMPS, GNA14, GNAI3, GNB1, GNB1L, GNB2, GNB3, GNB4, GNL2, GNL3, GOLGA2, GOLGA4, GOLGA7, GOLGB1,
GOT2, GP1BB, GPATCH4, GPC4, GPC6, GPI, GPKOW, GPRC5A, GRB2, GRB7, GRPEL1, GRSF1, GRWD1, GSDME, GSK3A, GSK3B, GSN, GSPT1, GSTK1, GSTP1, GTF2B, GTF2E1, GTF2E2, GTF2F2, GTF2I,
GTF3C1, GTF3C2, GTF3C3, GTF3C4, GTF3C5, GTPBP1, GTPBP10, GTPBP4, GUCY2F, GUF1, GULP1, GVINP1, GYG1, GYS1, H1-0, H1-1, H1-10, H1-2, H1-3, H1-4, H1-5, H1-6, H2AC12, H2AC13, H2AC14,
H2AC19, H2AC20, H2AC25, H2AC4, H2AC6, H2AC7, H2AJ, H2AX, H2AZ2, H2BC1, H2BC11, H2BC12, H2BC12L, H2BC13, H2BC14, H2BC15, H2BC17, H2BC18, H2BC21, H2BC26, H2BC3, H2BC5, H2BC7, H2BC9, H3-3A,
H3-4, H4C6, HACD3, HADHA, HADHB, HARS1, HARS2, HAT1, HAX1, HBA2, HBE1, HBG1, HBG2, HBS1L, HBZ, HDAC1, HDAC2, HDAC6, HDLBP, HEATR1, HEBP1, HELLS, HERC2, HEXA, HEXIM1,
HEXIM2, HIBCH, HIP1, HIP1R, HIRA, HK2, HKDC1, HLA-B, HLTF, HMGA1, HMGA2, HMGB1, HMGB2, HMGB3, HNF1A, HNF4A, HNRNPA0, HNRNPA1, HNRNPA1L2, HNRNPA2B1, HNRNPA3, HNRNPC, HNRNPCL1, HNRNPD, HNRNPDL,
HNRNPF, HNRNPH1, HNRNPH2, HNRNPH3, HNRNPK, HNRNPL, HNRNPLL, HNRNPM, HNRNPR, HNRNPU, HNRNPUL1, HNRNPUL2, HOXC13, HOXD4, HP1BP3, HPRT1, HPSE, HRNR, HS2ST1, HSCB, HSD17B10, HSD17B4, HSD17B8, HSDL2, HSP90AA1,
HSP90AA2P, HSP90AB1, HSP90AB2P, HSP90B1, HSPA12A, HSPA1B, HSPA1L, HSPA4, HSPA4L, HSPA5, HSPA6, HSPA7, HSPA8, HSPA9, HSPB1, HSPD1, HSPE1, HSPH1, HTATSF1, HUWE1, HYOU1, IARS1, IDS, IFI16, IFIT1,
IFIT1B, IFIT2, IFIT3, IGF2BP1, IGF2BP2, IGF2BP3, IGF2R, IGHG1, IGHG2, IGHM, IGKV1-5, IK, IKBKE, IL7R, ILF2, ILF3, ILK, IMMT, IMP3, IMPDH2, INPPL1, INTS1, INTS12, INTS13, INTS3,
IPO5, IPO7, IPO9, IQCB1, IQGAP1, IQGAP2, IQSEC1, IRGQ, IRS4, ISG20L2, IST1, ISY1, ITCH, ITGA4, ITGA5, ITGB4, ITSN2, IVNS1ABP, JUP, KARS1, KBTBD6, KCNAB1, KCNAB2, KCNH2, KCTD12,
KDM1A, KEAP1, KHDRBS1, KHSRP, KIDINS220, KIF11, KIF21A, KIF27, KIF2A, KIF2C, KIF4A, KIFBP, KIFC1, KLB, KLF16, KLHL12, KMT2D, KPNA1, KPNA2, KPNA3, KPNA4, KPNB1, KRT1, KRT10, KRT13,
KRT14, KRT15, KRT16, KRT17, KRT18, KRT19, KRT2, KRT24, KRT27, KRT3, KRT31, KRT33B, KRT35, KRT4, KRT5, KRT6A, KRT6B, KRT6C, KRT7, KRT71, KRT73, KRT75, KRT76, KRT77, KRT78,
KRT8, KRT80, KRT82, KRT85, KRT9, KTI12, KTN1, KYAT3, LACTB, LAD1, LAMA5, LANCL1, LARP1, LARP1B, LARP4, LARP4B, LARP7, LARS1, LDHA, LDHB, LDLRAP1, LENG8, LETM2, LGALS1, LGALS3BP,
LGALS7B, LGMN, LIG3, LIMS1, LIN28A, LIN28B, LIN7A, LIN7C, LLGL1, LLGL2, LLPH, LMNA, LMNB1, LONP1, LRPPRC, LRRC15, LRRC40, LRRC47, LRRC59, LRWD1, LSG1, LSM1, LSM12, LSM14A, LSM14B,
LSM2, LSM3, LSM4, LSM6, LSM7, LTV1, LUC7L, LUC7L2, LUC7L3, LUZP2, LYAR, LYPLA1, LYPLA2, LYZ, MACF1, MACROD1, MACROH2A1, MAD1L1, MAGED1, MAGED2, MAGT1, MAMDC2, MAP1A, MAP1B, MAP1LC3A,
MAP1LC3B, MAP1S, MAP2K2, MAP2K3, MAP2K7, MAP3K11, MAP4, MAP4K4, MAP7D1, MAPK1, MAPK14, MAPK8, MAPRE1, MARCKS, MARCKSL1, MARK1, MARK2, MARK3, MARK4, MARS1, MAT2A, MATR3, MAZ, MBD3, MBNL1,
MCCC2, MCM2, MCM3, MCM4, MCM5, MCM7, MDH2, MDM2, MDN1, ME2, MED1, MED4, MELK, MEMO1, MEPCE, MET, METAP2, METTL1, METTL13, METTL16, METTL17, MGME1, MGMT, MIB2, MICU1,
MICU2, MIDEAS, MIF, MKI67, MLF2, MLH1, MLKL, MMP2, MNDA, MOGS, MORF4L1, MORF4L2, MOV10, MPG, MPHOSPH10, MPO, MPP2, MRE11, MRM1, MRPL11, MRPL12, MRPL15, MRPL16, MRPL17, MRPL18,
MRPL19, MRPL22, MRPL24, MRPL40, MRPL41, MRPL43, MRPL47, MRPL48, MRPL9, MRPS11, MRPS12, MRPS14, MRPS15, MRPS16, MRPS17, MRPS18B, MRPS18C, MRPS2, MRPS22, MRPS23, MRPS25, MRPS26, MRPS27, MRPS28, MRPS31,
MRPS34, MRPS35, MRPS7, MRPS9, MRTO4, MSH2, MSH3, MSH6, MSI2, MSN, MTA2, MTAP, MTDH, MTFMT, MTHFD1, MTHFD1L, MTPN, MTREX, MVP, MYBBP1A, MYCBP2, MYH10, MYH14, MYH9, MYL12A,
MYL6, MYO15B, MYO18A, MYO1B, MYO1C, MYO6, NAA15, NAA38, NACA, NACA4P, NACC1, NAP1L1, NAP1L4, NAPA, NARS1, NARS2, NASP, NAT10, NAXE, NBN, NBPF8, NBR1, NCAPD2, NCAPD3, NCAPG,
NCAPH, NCBP1, NCOA5, NCOA7, NCOR1, NCOR2, NDC80, NDUFA2, NDUFS1, NDUFS3, NEDD4, NEDD8, NEFH, NEK1, NEK9, NELFA, NELFB, NELFCD, NELFE, NFAT5, NFATC2IP, NFIC, NFKB1, NHS, NIBAN2,
NIF3L1, NIP7, NIPBL, NIPSNAP1, NIPSNAP2, NISCH, NKRF, NME1, NME2, NME4, NMT1, NOA1, NOB1, NOC2L, NOC3L, NOC4L, NOL7, NOLC1, NOM1, NONO, NOP14, NOP16, NOP2, NOP53, NOP56,
NOP58, NOP9, NPLOC4, NPM1, NQO1, NQO2, NR2C2, NR2F2, NR2F6, NSD2, NSF, NSMAF, NSRP1, NSUN2, NSUN4, NSUN5, NTPCR, NUCB1, NUCLEOLIN, NUDC, NUDT1, NUDT16, NUDT16L1, NUDT21, NUF2,
NUFIP2, NUMA1, NUP153, NUP155, NUP188, NUP210, NUP214, NUP37, NUP88, NUP93, NUSAP1, NXF1, OAT, OBSL1, OGDH, OLA1, ORC2, ORC3, OXSR1, P3H1, P4HA2, P4HB, PA2G4, PABPC1, PABPC4,
PABPN1, PACS1, PAFAH1B3, PAICS, PAIP1, PAIP2, PAK1, PAK4, PAN2, PARN, PARP1, PARP2, PARP4, PARVA, PARVB, PATL1, PATZ1, PAXIP1, PBRM1, PBXIP1, PCBD1, PCBP1, PCBP2, PCBP3, PCCA,
PCCB, PCF11, PCID2, PCM1, PCMT1, PCNA, PDCD10, PDCD6, PDCD6IP, PDF, PDHA1, PDHB, PDIA3, PDIA4, PDIA6, PDLIM7, PDPK1, PDXK, PEBP1, PECR, PEF1, PEG10, PEG3, PELP1, PES1,
PFDN2, PFKL, PFKM, PFKP, PFN1, PFN2, PGAM1, PGAM2, PGAM4, PGAM5, PGD, PGGT1B, PGK1, PHB1, PHB2, PHF3, PHF5A, PHGDH, PI4KA, PICALM, PIK3CA, PIK3CB, PIK3R1, PIK3R2, PIK3R3,
PIK3R4, PIM1, PIN1, PIP, PIP4K2A, PKM, PKN1, PKN2, PKP1, PKP3, PLCD3, PLEC, PLK1, PLOD1, PLOD3, PLRG1, PLS3, PMVK, PNKP, PNN, PNO1, PNP, PNPLA6, POF1B, POFUT1,
POFUT2, POGZ, POLB, POLD1, POLD2, POLD3, POLDIP2, POLDIP3, POLE, POLG, POLG2, POLR1A, POLR1C, POLR1E, POLR1G, POLR2A, POLR2B, POLR2C, POLR2D, POLR2E, POLR2H, POLR2I, POLR3A, POLR3B, POLR3C,
POLR3D, POLR3E, POLR3F, POLR3H, POLRMT, PON2, POP1, POP4, POP5, POTEKP, POU2F1, PPA1, PPIA, PPIB, PPID, PPIG, PPIH, PPIL1, PPIL4, PPP1CA, PPP1CB, PPP1CC, PPP1R10, PPP1R8, PPP2CA,
PPP2R1A, PPP2R1B, PPP2R2B, PPP3CB, PPP4R4, PPT1, PRDX1, PRDX2, PRDX3, PRDX4, PRDX6, PRH2, PRKAA1, PRKAA2, PRKAB1, PRKAB2, PRKAG1, PRKAG2, PRKAR2A, PRKCA, PRKCD, PRKCI, PRKCSH, PRKCZ, PRKDC,
PRKRA, PRMT1, PRMT5, PRP4K, PRPF19, PRPF3, PRPF31, PRPF38B, PRPF39, PRPF4, PRPF40A, PRPF6, PRPF8, PRPH, PRRC2A, PRRC2C, PSIP1, PSMA1, PSMA2, PSMA4, PSMA6, PSMA7, PSMB1, PSMB2, PSMB3,
PSMB4, PSMB5, PSMB6, PSMC1, PSMC2, PSMC3, PSMC4, PSMC5, PSMC6, PSMD1, PSMD11, PSMD12, PSMD13, PSMD2, PSMD3, PSMD9, PSME3, PSPC1, PTBP1, PTBP2, PTBP3, PTCD1, PTCD3, PTGES2, PTGES3,
PTMA, PTPN11, PTPN23, PTRH1, PTRH2, PUF60, PUM1, PUM2, PUM3, PURA, PUS1, PUS7, PUS7L, PWP1, PYCR1, PYCR3, PYGL, QARS, QKI, QPCT, RAB10, RAB11B, RAB11FIP5, RAB15, RAB1A,
RAB33B, RAB35, RAB39A, RAB3GAP2, RAB7A, RAC1, RAC2, RACGAP1, RACK1, RAD18, RAD21, RAD50, RAE1, RALY, RAMAC, RAN, RANBP1, RANBP2, RANBP6, RANGAP1, RAP1B, RAP2B, RARS1, RARS2, RASAL3,
RASSF1, RASSF5, RAVER1, RBBP4, RBBP5, RBBP6, RBBP7, RBFOX2, RBM10, RBM12, RBM12B, RBM14, RBM15, RBM15B, RBM17, RBM19, RBM22, RBM26, RBM27, RBM28, RBM3, RBM34, RBM39, RBM4, RBM42,
RBM45, RBM4B, RBMS1, RBMX, RBMXL2, RCBTB1, RCC1, RCC2, RCN1, RCN2, RCOR1, RDX, RECQL, REPIN1, RFC1, RFC2, RFC3, RFC4, RFC5, RIF1, RING1, RIOK1, RMDN1, RNASE3, RNASEH1,
RNF2, RNMT, RNPS1, RO60, ROCK2, RPA1, RPA2, RPA3, RPF2, RPL10, RPL10A, RPL10L, RPL11, RPL12, RPL13, RPL13A, RPL14, RPL15, RPL17, RPL18, RPL18A, RPL19, RPL21, RPL22, RPL23,
RPL23A, RPL24, RPL26, RPL26L1, RPL27, RPL27A, RPL28, RPL29, RPL3, RPL30, RPL31, RPL32, RPL34, RPL35, RPL35A, RPL36, RPL36A, RPL36AL, RPL37, RPL37A, RPL38, RPL4, RPL5, RPL6, RPL7,
RPL7A, RPL7L1, RPL8, RPLP0, RPLP0P6, RPLP1, RPLP2, RPN1, RPN2, RPP30, RPP38, RPS10, RPS11, RPS12, RPS13, RPS14, RPS15, RPS15A, RPS16, RPS17, RPS18, RPS19, RPS19BP1, RPS2, RPS20,
RPS21, RPS23, RPS24, RPS25, RPS26, RPS27, RPS27L, RPS28, RPS29, RPS3, RPS3A, RPS4X, RPS4Y1, RPS4Y2, RPS5, RPS6, RPS6KA1, RPS6KA3, RPS6KA4, RPS6KA6, RPS6KB2, RPS7, RPS8, RPS9, RPSA,
RPTN, RPUSD2, RPUSD3, RRBP1, RRP1, RRP12, RRS1, RSL1D1, RTCA, RTCB, RTRAF, RUVBL1, RUVBL2, RXRB, S100A10, S100A11, S100A16, S100A4, S100A7, S100A8, S100A9, S1PR5, SACK1H, SACS, SAFB,
SAFB2, SAMHD1, SAR1B, SARS1, SART1, SART3, SATB1, SCAF11, SCAF4, SCAP, SCRIB, SCYL2, SDAD1, SDCBP, SDF4, SDHA, SDHB, SEC13, SEC16A, SEC23A, SEC23B, SEC24A, SEC24B, SEC24C, SEC31A,
SEC31B, SEC61A1, SEH1L, SEPTIN2, SEPTIN7, SEPTIN9, SERBP1, SERPINB12, SERPINB13, SERPINB2, SERPINB3, SERPINB4, SERPINH1, SET, SETX, SF1, SF3A1, SF3A2, SF3A3, SF3B1, SF3B2, SF3B3, SF3B4, SF3B5, SFN,
SFPQ, SGPL1, SHC1, SHMT1, SHMT2, SHOC2, SHROOM3, SIK2, SIK3, SKIC3, SKIC8, SLC16A1, SLC1A3, SLC25A13, SLC25A3, SLC25A31, SLC25A4, SLC25A5, SLC25A6, SLC27A2, SLC2A1, SLC3A2, SLIRP, SLK, SLTM,
SLX9, SMAD6, SMARCA2, SMARCA4, SMARCA5, SMARCAD1, SMARCAL1, SMARCB1, SMARCC1, SMARCC2, SMARCD1, SMARCE1, SMC1A, SMC2, SMC3, SMC4, SMCHD1, SMN2, SMU1, SMURF1, SMURF2, SNAP23, SND1, SNRNP200, SNRNP27,
SNRNP40, SNRNP70, SNRPA, SNRPA1, SNRPB, SNRPB2, SNRPC, SNRPD1, SNRPD2, SNRPD3, SNRPE, SNRPF, SNRPG, SNU13, SNUPN, SNW1, SNX3, SOD2, SOX15, SOX9, SPATS2L, SPI1, SPR, SPRR2A, SPRR2B,
SPRR2D, SPRR2E, SPRR2G, SPTAN1, SPTBN1, SQSTM1, SREK1, SRI, SRM, SRP14, SRP19, SRP54, SRP68, SRP72, SRP9, SRPK1, SRPK2, SRPRA, SRPRB, SRPX, SRRM1, SRRM2, SRRT, SRSF1, SRSF10,
SRSF11, SRSF2, SRSF3, SRSF4, SRSF5, SRSF6, SRSF7, SRSF9, SSB, SSBP1, SSR4, SSRP1, STAG1, STAT1, STAT2, STAT5B, STAU1, STBD1, STIP1, STK10, STK3, STK33, STK4, STMN1, STOM,
STON2, STRAP, STRBP, SUB1, SUGT1, SUMF2, SUMO1, SUMO2, SUPT16H, SUPT4H1, SUPT5H, SUPV3L1, SURF4, SYK, SYMPK, SYNCRIP, SYNE1, TAF12, TAF15, TAF9, TAGLN2, TANK, TAOK1, TARDBP, TARS1,
TARS2, TBC1D15, TBC1D2B, TBK1, TBL1XR1, TBL2, TCEAL1, TCEANC2, TCERG1, TCOF1, TCP1, TDRD5, TECR, TEFM, TENM3, TEX10, TF, TFAM, TFB2M, TFG, TFPI, TFRC, TGM1, TGM3, THAP11,
THBS1, THOC1, THOC2, THOC6, THRAP3, THUMPD1, TIA1, TIAL1, TICAM2, TIMM13, TIMM50, TJP1, TJP2, TKT, TLE5, TLN1, TMC1, TMED1, TMED10, TMED2, TMED7, TMED9, TMEM109, TMEM160, TMEM214,
TMPO, TNIK, TNK1, TNK2, TNPO1, TNRC6B, TOE1, TOMM34, TOP1, TOP2A, TOP2B, TOP3A, TOR1A, TOR1B, TOX4, TP53, TP53BP1, TP63, TPI1, TPM3, TPM4, TPR, TRA2A, TRA2B, TRAP1,
TRIM11, TRIM21, TRIM25, TRIM28, TRIM29, TRIM41, TRIM45, TRIM56, TRIP12, TRIP13, TRMT112, TRMT2A, TRMT6, TRMT61A, TRMT61B, TRUB1, TRUB2, TSG101, TSLIG2, TSLIG3A, TSLIG3B, TSLIG3C, TSN, TSR1, TSR2,
TTBK2, TTC9C, TTK, TTLL12, TTN, TUBA1A, TUBA1B, TUBA1C, TUBA3C, TUBA3E, TUBA4A, TUBB, TUBB1, TUBB2A, TUBB2B, TUBB3, TUBB4B, TUBB6, TUBB8, TUBG1, TUBGCP2, TUBGCP3, TUFM, TUT4, TWF1,
TXN, TXNDC12, TXNDC5, TYMS, U2AF1, U2AF2, U2SURP, UACA, UBA1, UBA5, UBA52, UBAP2L, UBB, UBC, UBE2L3, UBE2M, UBE2N, UBE2NL, UBE2O, UBE2Q1, UBL4A, UBL5, UBR4, UBR5, UBTF,
UCHL5, UCK2, UFL1, UHRF1, ULK3, UNC45A, UNC80, UPF1, UPF2, USP10, USP11, USP19, USP34, USP39, USP48, USP7, USP9X, UTP14A, UTP18, UTP23, UTP3, UTRN, VAMP8, VAPA, VARS1,
VARS2, VASP, VAT1, VCAM1, VCL, VCP, VDAC1, VDAC2, VHL, VIM, VPS33B, VPS35, VRK1, VSIG8, VTA1, VTN, WAPL, WBP2, WDFY3, WDR11, WDR18, WDR33, WDR36, WDR45B, WDR48,
WDR5, WDR6, WDR62, WDR77, WIZ, WWP1, WWP2, XAB2, XPA, XPNPEP3, XPO1, XPO5, XPO6, XPOT, XRCC1, XRCC5, XRCC6, XRN2, YAE1, YARS1, YARS2, YBEY, YBX1, YBX3, YES1,
YLPM1, YTHDC2, YTHDF1, YTHDF2, YTHDF3, YWHAB, YWHAE, YWHAG, YWHAQ, YWHAZ, YY1, ZBTB4, ZC2HC1A, ZC3H11A, ZC3H14, ZC3H15, ZC3H4, ZC3HAV1, ZC3HAV1L, ZCCHC3, ZCCHC8, ZFP91, ZFR, ZNF207, ZNF326,
ZNF510, ZNF638, ZNF676, ZNF787, ZRANB2, ZYX
